# Murine Acquired Immunodeficiency Syndrome

Organism: Homo sapiens
Source: Rat Genome Database disease ontology annotations
Evidence codes: ISO sequence orthology

Acquired defect of cellular immunity that occurs in mice infected with mouse leukemia viruses (MuLV). The syndrome shows striking similarities with human AIDS and is characterized by lymphadenopathy, profound immunosuppression, enhanced susceptibility to opportunistic infections, and B-cell lymphomas.

Genes annotated directly (6):
- APOBEC3H (apolipoprotein B mRNA editing enzyme catalytic subunit 3H): disease progression, ISO PMID:23725696
- CD40 (CD40 molecule): susceptibility, ISO PMID:12438641
- CD40LG (CD40 ligand): treatment, ISO PMID:8642687
- IL10 (interleukin 10): ISO PMID:23415673
- NFKBIA (NFKB inhibitor alpha): ISO PMID:10429205
- RNASEL (ribonuclease L): ISO PMID:23725696

Identifier: DOID:9006623
Synonyms: MAIDS; Murine Acquired Immune Deficiency Syndrome; Murine Acquired Immuno Deficiency Syndrome; Murine AIDS
Parent terms: is a syndrome; is a Tumor Virus Infections; is a Rodent Diseases; is a Retroviridae Infections
